# GO0002062 chondrocyte differentiation

Organism: Rattus norvegicus
Source: miEAA, miRWalk GO mature

microRNAs (2):
- rno-miR-214-3p
- rno-miR-24-3p
